# SKOR2 (SKI family transcriptional corepressor 2)

Organism: Homo sapiens
Source: ChEA3 tissue library, osteoblast
Content: genes co-expressed with the factor in samples of this tissue

Co-expressed genes (299):
RP13-88F20.1, ZNF536, GTF2IRD2P1, ABHD17A, CTD-2192J16.22, SIRPAP1, AC104532.2, RPL13AP3, EVA1C, CTC-260F20.3, GSTT2, PPP1R35, METRN, TRNP1, NR2F6, HIC1, EVA1B, TRHDE, ISL1, CTD-2576F9.1, ETHE1, PCDH8, EIF4BP2, RNASEK-C17orf49, RP11-169K16.8,
NPM1P40, ANTKMT, CTA-351J1.1, PTGIR, RPL15P1, RP11-80H5.5, GAPDHP21, TERT, RPL39P5, ADCK5, RPL36A-HNRNPH2, AC018738.2, NPM1P23, ST3GAL1P1, WHAMM, BLOC1S4, EIF3CL, RPSAP53, A1BG, LYPD3, CTU1, CTD-2545G14.7, FAM167A, RP11-134F2.7, CCDC85B,
HOXD10, RPS16P8, ATP5F1EP2, AC002069.5, HOXD11, COL7A1, PSG10P, PYCARD, GATA2, RPL7P13, DMRT2, RPL3P2, GLRXP3, GRIN2D, DKK1, AC104534.3, PDCD7, SSTR1, RPL13P2, RP11-564A8.4, AC016739.2, RP4-612B15.2, MRPS36P1, SHOX, UQCRFS1P1,
RSPO4, RPSAP48, TBX3, TBX5, CYB5A, RP11-461G12.2, POTEJ, AC009065.1, S1PR3, EEF1A1P1, TOR4A, MTCO1P2, STK24P1, RP3-509I19.1, CCR10, TBX4, ARID3A, ROM1, RPS27AP1, TBX2, HSP90AA6P, CLCNKA, CCDC71L, KB-1683C8.1, CNN2P1,
UCN2, AC037459.4, PARP4P2, PGM5P4, H2BC19P, HOMER3, ISL2, PSG9, PRLR, SALL1, OGFR, DACT3, RP11-691N7.6, CTD-2410N18.5, CTD-2073O6.1, TRABD, RP11-159J3.1, PSG11, RAB4B-EGLN2, SNRPEP2, IER5, RP11-302I18.1, WNK4, AC234582.2, KRT19P1,
TRADD, GYPC, RP11-420H19.3, AL021546.6, RP11-46D6.4, CLMB, HOXD12, CXCL14, TNIP2, SSBP4, HOXD13, ACVRL1, PSG8, PHF5AP1, CIMAP1B, SFRP1, RP11-805F19.4, RPL7P47, PSG6, OLFM4, PKMP1, NOP56P1, RPS3AP39, TMEM252, TFAP2A,
STAMBPL1, CLEC11A, SLC5A2, RP11-302M6.4, ACKR4, RP11-815N9.2, HOXC11, FGF23, RP11-831H9.11, APBA3, FOXF1, PRKG2, GPR150, SNCG, MSMP, CEBPB, SAA1, HEPACAM, EEF1A1P10, CHST7, SNX22, FBXL15, RPS15P5, CTD-2086L14.1, CNNM1,
RPL5P8, EEF1A1P4, SPSB3, SNX19P2, EIF2S2P4, STK11, NPPC, RP11-122G18.7, RP11-107F6.4, RABAC1, IL15RA, ING5, TLNRD1, PSG4, NEFHP1, CTC-484M2.1, LTO1, PROB1, MAP1LC3B2, MARCHF10, TYMP, GOT2P3, AC093142.2, PSG7, RPL23AP97,
SUCLA2P1, TCIM, ABHD8, TRABD2A, CFAP126, PPARG, SINHCAFP3, BEX3, HOXC12, F10, ZFPM1, RP11-158N24.1, FAM162B, TRAT1, SNRPGP2, OAF, CLDN7, RP11-333A23.2, SUPT16HP1, METTL27, CPXM2, CPXCR1, HMGB1P42, KCNIP3, SLC26A6,
NACA3P, RPS19P1, HSPB3, DLL4, CEBPD, EEF1A1P19, CLIC6, NICOL1, RP11-64K7.1, GNG11, CHKB-CPT1B, PRR5, ZNF775, ACSS1, DUX4L34, CHRM2, RP11-325O24.5, RP11-262H14.5, CTD-2013N17.1, ANOS2P, XXBAC-BPG246D15.9, RPSAP63, SOCS1, RPL26P3, RP11-78F17.3,
TCEAL1, IQCJ-SCHIP1, NME3, DUS1L, GRTP1, CASP1, SLX1B, UBE2J2, REN, KMT5AP1, C1orf56, MT1B, HELZ2, S1PR2, CHCHD10, MT1E, RP11-466J24.1, MEIS1, LGMNP1, ADAMTS7P1, GJD3, RAD51L3-RFFL, BMF, IL32, MAOA,
HOXC13, SERPINH1P1, RP11-111F16.2, KLRF2, MYLKP1, CSF3, LRRC24, CPXM1, JOSD2, CHST2, CTB-164L20.1, RP11-133K1.1, GLUL, TMED10P2, KISS1, MSRB2, GBP1P1, CYBA, EEF1A1P36, SHFL, DNAJA1P2, RP11-589F5.4, RP11-114H7.1, CTD-2160D9.1
